Organism: Homo sapiens
Source: Human Phenotype Ontology gene annotations

Genes with this phenotype in their diseases (26):
- TSR2 (TSR2 ribosome maturation factor): Diamond-Blackfan anemia (ORPHA:124, occasional)
- RPS24 (ribosomal protein S24): Diamond-Blackfan anemia (ORPHA:124, occasional)
- RPL31 (ribosomal protein L31): Diamond-Blackfan anemia (ORPHA:124, occasional)
- GATA1 (GATA binding protein 1): Diamond-Blackfan anemia (ORPHA:124, occasional)
- RPS26 (ribosomal protein S26): Diamond-Blackfan anemia (ORPHA:124, occasional)
- HEATR3 (HEAT repeat containing 3): Diamond-Blackfan anemia (ORPHA:124, occasional)
- RPL35 (ribosomal protein L35): Diamond-Blackfan anemia (ORPHA:124, occasional)
- RPS15A (ribosomal protein S15a): Diamond-Blackfan anemia (ORPHA:124, occasional)
- RPL9 (ribosomal protein L9): Diamond-Blackfan anemia (ORPHA:124, occasional)
- RPS17 (ribosomal protein S17): Diamond-Blackfan anemia (ORPHA:124, occasional)
- RPL27 (ribosomal protein L27): Diamond-Blackfan anemia (ORPHA:124, occasional)
- RPS28 (ribosomal protein S28): Diamond-Blackfan anemia (ORPHA:124, occasional)
- RPS10 (ribosomal protein S10): Diamond-Blackfan anemia (ORPHA:124, occasional)
- ADA2 (adenosine deaminase 2): Diamond-Blackfan anemia (ORPHA:124, occasional)
- RPL18 (ribosomal protein L18): Diamond-Blackfan anemia (ORPHA:124, occasional)
- RPL26 (ribosomal protein L26): Diamond-Blackfan anemia (ORPHA:124, occasional)
- RPL8 (ribosomal protein L8): Diamond-Blackfan anemia (ORPHA:124, occasional)
- RPS7 (ribosomal protein S7): Diamond-Blackfan anemia (ORPHA:124, occasional)
- RPS29 (ribosomal protein S29): Diamond-Blackfan anemia (ORPHA:124, occasional)
- RPL11 (ribosomal protein L11): Diamond-Blackfan anemia (ORPHA:124, occasional)
- RPL15 (ribosomal protein L15): Diamond-Blackfan anemia (ORPHA:124, occasional)
- RPS19 (ribosomal protein S19): Diamond-Blackfan anemia (ORPHA:124, occasional)
- RPL35A (ribosomal protein L35a): Diamond-Blackfan anemia (ORPHA:124, occasional)
- RPL5 (ribosomal protein L5): Diamond-Blackfan anemia (ORPHA:124, occasional)
- RPS27 (ribosomal protein S27): Diamond-Blackfan anemia (ORPHA:124, occasional)
- RPS20 (ribosomal protein S20): Diamond-Blackfan anemia (ORPHA:124, occasional)

Further genes annotated to more specific terms (12):
- TBX5 (T-box transcription factor 5)
- EMILIN1 (elastin microfibril interfacer 1)
- SALL4 (spalt like transcription factor 4)
- FGFR2 (fibroblast growth factor receptor 2)
- RAD51C (RAD51 paralog C)
- DHRS3 (dehydrogenase/reductase 3)
- TOP2B (DNA topoisomerase II beta)
- FGD4 (FYVE, RhoGEF and PH domain containing 4)
- EIF4A3 (eukaryotic translation initiation factor 4A3)
- FBXW11 (F-box and WD repeat domain containing 11)
- LEF1 (lymphoid enhancer binding factor 1)
- HOXA13 (homeobox A13)

Phenotype: Abnormality of the thenar eminence
An abnormality of the thenar eminence, i.e., of the muscle on the palm of the human hand just beneath the thumb.
Identifier: HP:0001227
Synonyms: Thenar abnormality
Parent terms: is a Abnormality of the musculature of the hand
Child terms with annotated genes: Small thenar eminence (13)
